GO term: SUMO binding
Species: Saccharomyces cerevisiae S288C
Database: Gene Ontology annotations
Description: Binding to the small ubiquitin-like protein SUMO.
Identifier: GO:0032183
Parent terms: is a ubiquitin-like protein binding
Child terms with annotated genes: SUMO polymer binding (1)
Aspect: molecular function
Evidence codes: IDA direct assay; IPI physical interaction; ISA sequence alignment

Genes annotated directly (5):
- WSS1 (metalloendopeptidase WSS1): enables, IDA PMID:26349035
- POL2 (DNA polymerase epsilon catalytic subunit): enables, IDA PMID:31765407
- ULS1 (translocase ULS1): enables, IPI with SMT3 (has input SMT3) PMID:17728242
- SLX5 (SUMO-targeted ubiquitin ligase complex subunit SLX5): enables, IPI with SMT3 (has input SMT3) PMID:17728242; IDA PMID:17848550
- NIS1 (Nis1p): enables, ISA PMID:17728242

Further genes annotated to more specific terms (1):
ZIP1
